N-glycan processing
Macaca mulatta, Gene Ontology annotations

The conversion of N-linked glycan (N = nitrogen) structures from the initially transferred oligosaccharide to a mature form, by the actions of glycosidases and glycosyltransferases. The early processing steps are conserved and play roles in glycoprotein folding and trafficking.

Identifier: GO:0006491
Synonyms: N-linked glycoprotein maturation
Parent terms: is a glycoprotein biosynthetic process; part of protein N-linked glycosylation
Child terms with annotated genes: N-glycan processing to lysosome (1); endoplasmic reticulum N-glycan trimming (1); Golgi apparatus N-glycan mannose trimming (2)
Aspect: biological process
Evidence codes: IBA biological aspect of ancestor; IEA electronic annotation

Genes annotated directly (4):
- GANAB (glucosidase II alpha subunit): involved in, IEA; IBA
- ST8SIA2 (ST8 alpha-N-acetyl-neuraminide alpha-2,8-sialyltransferase 2): involved in, IBA; IEA
- ST8SIA3 (ST8 alpha-N-acetyl-neuraminide alpha-2,8-sialyltransferase 3): involved in, IBA; IEA
- ST8SIA4 (ST8 alpha-N-acetyl-neuraminide alpha-2,8-sialyltransferase 4): involved in, IBA; IEA

Genes annotated directly: involved in, IEA (6):
FUT8, FUT9, MAN1C1, MGAT4A, POFUT3, POFUT4

Genes annotated directly: involved in, IBA (8):
ST8SIA1, MAN2A1, MAN2A2, ST8SIA5, ENGASE, A0A5F8A7H3, PRKCSH, GANC

Further genes annotated to more specific terms (4):
GNPTAB MAN1A2 MAN1A1 MAN1B1
